Organism: Homo sapiens
Source: miEAA, miRWalk GO mature

microRNAs (35):
- hsa-miR-324-5p
- hsa-miR-183-5p
- hsa-miR-194-5p
- hsa-miR-24-3p
- hsa-miR-421
- hsa-miR-200b-3p
- hsa-miR-1-3p
- hsa-miR-219a-5p
- hsa-miR-148b-3p
- hsa-miR-877-5p
- hsa-miR-106b-5p
- hsa-miR-141-3p
- hsa-miR-375-3p
- hsa-miR-17-5p
- hsa-miR-101-3p
- hsa-miR-200c-3p
- hsa-miR-155-5p
- hsa-miR-192-5p
- hsa-miR-26b-5p
- hsa-miR-484
- hsa-miR-140-3p
- hsa-miR-16-5p
- hsa-miR-335-5p
- hsa-miR-331-3p
- hsa-miR-652-3p
- hsa-miR-373-3p
- hsa-miR-200a-3p
- hsa-miR-215-5p
- hsa-miR-125b-5p
- hsa-let-7b-5p
- hsa-miR-30a-5p
- hsa-miR-320a-3p
- hsa-miR-196a-5p
- hsa-miR-103a-3p
- hsa-miR-98-5p

microRNA set: GO0030073 insulin secretion
